Set: ca8
Organism: Homo sapiens
Source: Harmonizome dataset GeneRIF Biological Term Annotations
Set type: biological term
Association: gene-biological term associations from literature-supported statements describing functions of genes
Measurement: association by literature curation
carbonic anhydrase VIII. The protein encoded by this gene was initially named CA-related protein because of sequence similarity to other known carbonic anhydrase genes. However, the gene product lacks carbonic anhydrase activity (i.e., the reversible hydration of carbon dioxide). The gene product continues to carry a carbonic anhydrase designation based on clear sequence identity to other members of the carbonic anhydrase gene family. The absence of CA8 gene transcription in the cerebellum of the lurcher mutant in mice with a neurologic defect suggests an important role for this acatalytic form. [provided by RefSeq, Jul 2008] (NCBI Entrez Gene Database, 767)

Genes (2):
- CA10 (carbonic anhydrase 10 (inactive))
- CA8 (carbonic anhydrase 8 (inactive))
